# cardiac right atrium morphogenesis

Organism: Mus musculus
Source: Gene Ontology annotations
Aspect: biological process
Evidence codes: IMP mutant phenotype

The process in which the right cardiac atrium is generated and organized.

Genes annotated directly (2):
- Shox2 (SHOX homeobox 2): involved in, IMP PMID:19166829
- Notch1 (notch 1): involved in, IMP PMID:20007915

Identifier: GO:0003213
Parent terms: is a cardiac atrium morphogenesis
